Organism: Homo sapiens
Source: Rat Genome Database disease ontology annotations
Evidence codes: IAGP association of genotype and phenotype

Genes annotated directly (1):
- WASF1 (WASP family member 1): IAGP from ClinVar; IAGP from OMIM; IAGP from ClinVar PMID:25741868; 1 more

Disease: NEURODEVELOPMENTAL DISORDER WITH ABSENT LANGUAGE AND VARIABLE SEIZURES
Identifier: DOID:9001367
Synonyms: ITO-RAYMOND SYNDROME; NEDALVS; WASF1-RELATED CONDITION; WASF1-RELATED NEURODEVELOPMENTAL DISORDER
Parent terms: is a epilepsy; is a Neurodevelopmental Disorders; is a language disorder
